# neuroblast fate commitment (GO:0014017)

Organism: Caenorhabditis elegans
Source: WormEnrichr library Coexpression Predicted GO Biological Process 2018
Set type: genes predicted for the term from their co-expression with genes already linked to it

Genes (124):
cwn-2, cnt-2, unc-5, unc-119, cam-1, cnd-1, mig-2, cdc-25.2, madd-2, zag-1, myrf-2, ceh-31, exc-9, efn-4, lrch-1, ags-3, sax-3, ced-11, hmg-1.2, gldi-4, ceh-27, lim-4, rgs-3, ast-1, stg-1,
chd-3, twf-2, hst-3.2, ham-1, sex-1, mig-13, sox-2, kal-1, ceh-34, tsp-21, epc-1, unc-62, mab-20, let-526, pbrm-1, nhr-25, sdn-1, ttx-1, syd-1, ztf-11, ceh-36, dgn-1, plr-1, cpd-2, unc-86,
tbx-2, epg-7, unc-75, ubc-3, R04A9.7, atg-4.1, unc-30, ceh-20, F47G4.4, ceh-6, rabr-1, cwn-1, afd-1, lgl-1, unc-130, ptp-3, cht-1, ebax-1, odr-2, cdc-14, alg-2, nsy-1, coh-1, fox-1, sup-26,
gei-4, sptf-1, lin-11, lgg-1, syd-2, twk-23, cmk-1, vab-23, unc-6, ceh-37, his-72, F33H2.3, cfz-2, spc-1, ergi-1, elt-1, cav-1, dsh-1, pha-4, let-19, dpy-22, lin-66, cyd-1, hmg-1.1, ldb-1,
ceh-32, lgc-57, spat-3, ceh-16, cls-3, nono-1, mls-2, dpy-27, lin-32, ceh-13, unc-84, grdn-1, daf-19, eya-1, cbp-1, cst-1, tlp-1, mig-10, dlg-1, ceh-30, syg-2, vab-3, let-418, mec-8
